Organism: Homo sapiens
Source: SMPDB, Enrichment Map gene sets

Genes (80):
- DARS1 (aspartyl-tRNA synthetase 1)
- FAU (FAU ubiquitin like and ribosomal protein S30 fusion)
- RACK1 (receptor for activated C kinase 1)
- RPL10 (ribosomal protein L10)
- RPL10A (ribosomal protein L10a)
- RPL11 (ribosomal protein L11)
- RPL12 (ribosomal protein L12)
- RPL13 (ribosomal protein L13)
- RPL13A (ribosomal protein L13a)
- RPL14 (ribosomal protein L14)
- RPL15 (ribosomal protein L15)
- RPL17 (ribosomal protein L17)
- RPL18 (ribosomal protein L18)
- RPL18A (ribosomal protein L18a)
- RPL19 (ribosomal protein L19)
- RPL21 (ribosomal protein L21)
- RPL22 (ribosomal protein L22)
- RPL23 (ribosomal protein L23)
- RPL23A (ribosomal protein L23a)
- RPL24 (ribosomal protein L24)
- RPL26 (ribosomal protein L26)
- RPL27 (ribosomal protein L27)
- RPL27A (ribosomal protein L27a)
- RPL28 (ribosomal protein L28)
- RPL29 (ribosomal protein L29)
- RPL3 (ribosomal protein L3)
- RPL30 (ribosomal protein L30)
- RPL31 (ribosomal protein L31)
- RPL32 (ribosomal protein L32)
- RPL34 (ribosomal protein L34)
- RPL35 (ribosomal protein L35)
- RPL35A (ribosomal protein L35a)
- RPL36 (ribosomal protein L36)
- RPL36A (ribosomal protein L36a)
- RPL37 (ribosomal protein L37)
- RPL37A (ribosomal protein L37a)
- RPL38 (ribosomal protein L38)
- RPL39 (ribosomal protein L39)
- RPL4 (ribosomal protein L4)
- RPL41 (ribosomal protein L41)
- RPL5 (ribosomal protein L5)
- RPL6 (ribosomal protein L6)
- RPL7 (ribosomal protein L7)
- RPL7A (ribosomal protein L7a)
- RPL8 (ribosomal protein L8)
- RPL9P8 (ribosomal protein L9 pseudogene 8)
- RPLP0 (ribosomal protein lateral stalk subunit P0)
- RPLP1 (ribosomal protein lateral stalk subunit P1)
- RPLP2 (ribosomal protein lateral stalk subunit P2)
- RPS10 (ribosomal protein S10)
- RPS11 (ribosomal protein S11)
- RPS12 (ribosomal protein S12)
- RPS13 (ribosomal protein S13)
- RPS14 (ribosomal protein S14)
- RPS15 (ribosomal protein S15)
- RPS15A (ribosomal protein S15a)
- RPS16 (ribosomal protein S16)
- RPS17 (ribosomal protein S17)
- RPS18 (ribosomal protein S18)
- RPS19 (ribosomal protein S19)
- RPS2 (ribosomal protein S2)
- RPS20 (ribosomal protein S20)
- RPS21 (ribosomal protein S21)
- RPS23 (ribosomal protein S23)
- RPS24 (ribosomal protein S24)
- RPS25 (ribosomal protein S25)
- RPS26 (ribosomal protein S26)
- RPS27 (ribosomal protein S27)
- RPS28 (ribosomal protein S28)
- RPS29 (ribosomal protein S29)
- RPS3 (ribosomal protein S3)
- RPS3A (ribosomal protein S3A)
- RPS4X (ribosomal protein S4 X-linked)
- RPS5 (ribosomal protein S5)
- RPS6 (ribosomal protein S6)
- RPS7 (ribosomal protein S7)
- RPS8 (ribosomal protein S8)
- RPS9 (ribosomal protein S9)
- RPSA (ribosomal protein SA)
- UBA52 (ubiquitin A-52 residue ribosomal protein fusion product 1)

Pathway: Protein Synthesis: Aspartic Acid
Identifier: SMP0111858
